Regulator: Abtb1 (ankyrin repeat and BTB domain containing 1)
Species: Mus musculus
Database: RegNetwork

Targets (3):
Dmrtc2, Ewsr1, Tlx3
